Organism: Saccharomyces cerevisiae
Source: TFLink, small- and large-scale evidence

Targets (167):
AAR2, ACH1, APA1, ASE1, ASN1, AVT1, BOI1, BOP3, BUD20, BUD22, CAF40, CDA1, CDC15, CIT3, COT1, CRF1, CRH1, CSS1, CTK2, CTR2, CUE5, CUR1, CYR1, DCV1, DER1,
DFR1, DGR2, DNL4, ECM10, ECM15, ECM22, ECM9, ELP6, ERB1, ERG25, ERG26, FAA1, FLR1, FMP25, FOX2, FRM2, GAL3, GCN20, GDI1, GLC8, GLO1, GNA1, GPH1, GSY2, HAA1,
HBN1, HEM2, HIR1, HIS2, HIT1, HOG1, HRI1, HXT5, IFM1, ILV2, IML1, IOC3, ITT1, LAG2, LOC1, MCM3, MDM38, MDV1, MET14, MET3, MET5, MIC19, MIM1, MRP1, MRPL24,
MRPL28, MRX1, MRX12, MTC7, MUS81, MYO5, NGL3, NOC3, NOC4, NPP1, NUP60, NVJ2, OM14, OSH6, OSH7, PAU7, PES4, PGS1, PMC1, PRY2, PSH1, PST2, PUG1, PWP2, RAD2,
RAD30, RCE1, REC8, REV1, RPA34, RPC17, RPC34, RPL33A, RRP6, RVS161, SDL1, SEC27, SEC28, SGN1, SGO1, SKI6, SKO1, SLX4, SMC1, SPC97, SPO1, SRO7, SRP21, STF2, STP2,
SVF1, SWM2, TAH1, TAL1, TCD1, TCM62, TDH2, TFC1, TFC3, TFS1, TIM10, TIM9, TOG1, TPT1, TRX1, TUB3, TY1A-A, TY1A-DR4, TY1A-ER2, TY1A-ML1, TY1A-ML2, TY1A-PR1, TY1B-DR4, TY1B-ER2, TY1B-ML1,
TY1B-ML2, TY1B-PR1, TY4A-J, UBC4, UBP16, URM1, UTR5, VAB2, VIK1, VPS71, VPS8, XKS1, YEA4, YEA6, YGK1, YIH1, YRF1-5

Transcription factor: CDC45 (DNA replication initiation factor CDC45)
